positive regulation of histone deacetylation
Homo sapiens, miEAA, miRPathDB GO Biological process mature

microRNAs (8):
hsa-miR-146a-5p, hsa-miR-185-5p, hsa-miR-205-5p, hsa-miR-21-5p, hsa-miR-30b-5p, hsa-miR-378a-3p, hsa-miR-422a, hsa-miR-5587-3p
